TP0556351
Homo sapiens, Probes & Drugs

Targets (6):
- MMP12 (matrix metallopeptidase 12): inhibitor; biochemical pActivity 5.86
- MMP13 (matrix metallopeptidase 13): inhibitor; biochemical pActivity 6.76
- MMP14 (matrix metallopeptidase 14): inhibitor; biochemical pActivity 5.65
- MMP2 (matrix metallopeptidase 2): inhibitor; biochemical pActivity 9.7
- MMP8 (matrix metallopeptidase 8): inhibitor; biochemical pActivity 5.43
- MMP9 (matrix metallopeptidase 9): inhibitor; biochemical pActivity 5.07
